Organism: Homo sapiens
Source: ChEA3 tissue library, ovary
Content: genes co-expressed with the factor in samples of this tissue

Co-expressed genes (300):
SARNP, DNAJC8, PTS, HIKESHI, EEF1E1, DPH3, RPL26L1, TFB2M, SNU13, TAF13, TMEM14A, PSMB5, RBX1, DGUOK, DYNLL1, SCCPDH, RPP40, DAD1, CKLF, COX7A2, CLDND1, RTCB, PAIP2, CACYBP, NAA20,
DBI, AK6, NOP10, MRPL22, PTRHD1, RHOA, GNG5, EIF2S1, ATP6V1D, COMMD6, CKS2, GPN1, SUCLA2, ARL3, BRK1, YWHAE, TEX30, TIMM23, HDDC2, NEDD8, NGDN, PAK1IP1, SNRPN, SLC25A17, LSM6,
SEC22B, FKBP3, TIMM17A, SUMO1, LSM12, MKRN2, NDUFA12, CAPZA1, ITGB1BP1, FKBP1A, SF3B6, UBE2V2, MRPL33, SKP1, TOMM5, SLC35A1, SMDT1, COQ10B, MORF4L1, SNRPE, MED27, POMP, MRPL39, NDFIP2, C14orf119,
ARF4, RBM18, RABIF, CMC1, CFAP20, TMEM258, RAB5A, BRIX1, ANXA5, ORMDL2, SSBP1, C2orf76, NHEJ1, ADK, ZNF143, EIF1B, MRPL47, COA3, UBE2N, TRIAP1, DEGS1, APOO, DPY30, MNAT1, TMEM126A,
HMGN3, ACP1, SNRPC, GLMN, RNASEH1, ALKBH2, TMSB15A, ATP5PO, NDUFB6, UTP4, COPS4, NDUFB8, ACYP1, COX6A1, PSMA2, NDUFB3, PDE6D, TXNDC17, USP2, IMMT, PFDN1, MRPS7, CRY1, EIF2B3, DUSP14,
TOMM6, LMAN2L, NANP, TZMP1, ATP5MG, SRSF3, FAM229B, SNW1, RAMAC, VPS26A, VDAC2, UBE2B, CH17-270A2.2, NUDT15, SPCS2, ERCC3, LYSET, PDZD11, NBDY, TAF9, PCMT1, UCHL3, HSPE1, POLR2K, TIMM8B,
LCMT1, COX14, ARL8B, GTPBP4, PDHB, FKBPL, CIAPIN1, HMSD, ZW10, COA6, MRPS9, TMEM50A, ACTR10, COMMD3, RAN, HIGD1A, PEX3, RBM7, COXFA4, PSMB1, TMEM14C, MRPS10, FH, DERL2, PHF20,
VPS29, KGD4, MBIP, GPN3, TMEM60, THAP1, DNAJA1, PTTG1, PAPSS1, FARSB, OGFOD1, GMPR2, TCTN3, ATP5MC2, TPRKB, SMN1, HCCS, PPIL4, NDUFV2, NDUFAB1, UBE2A, ORC3, UQCR10, IMMP2L, CRIPT,
H2AZ1, ATP6V1G1, MDH1, ATP6V1E1, IER3IP1, RPP21, UBE2L3, OST4, HIGD2A, RP11-762I7.5, POLR1F, TRMT112, MRPL44, ATP6V1F, SEC13, ABT1, TRIP4, UQCC2, PPP2R3C, ABCF2, CNBP, PSMB6, TIMM22, KRT10-AS1, LAMTOR2,
EIF1, GOLGA7, DNAJB6, SLC71A1, CD58, PSMB7, SDHB, NDUFAF4, NDUFA6, MRPL1, CCNH, STX8, FUNDC1, SLIRP, ALG6, KATNA1, PSMB3, HNRNPF, GLOD4, NDUFB2, MICOS10, DPM1, CDK7, DDX1, ANAPC13,
IL18, BOLA3, MAPRE1, ATP5MK, BABAM2, SLC25A14, TEN1, EXOSC9, PMAIP1, SBDSP1, SMAP1, HMCES, TRAPPC1, SERPINB8, SFT2D1, PSMA4, SKA2, SAMM50, SKIC8, LRIF1, STMN1, RPL15, PRPF38A, RNF5, TMEM208,
MED4, RND3, HPF1, ESD, PSMF1, RPF2, ATP5MJ, DEDD, RAB11A, TOMM7, RARS1, PDCL3, BANF1, MED31, FTLP5, PIERCE1, GABARAPL2, RPP30, RAB18, PSMG2, SBDS, NOP58, SMIM30, RSL1D1, SRP14

Transcription factor: SMYD3 (SET and MYND domain containing 3)
